JUN kinase kinase activity (GO:0008545)
Mus musculus, miEAA, GO Annotations indirect mature

microRNAs (10):
mmu-miR-125b-5p, mmu-miR-338-5p, mmu-miR-362-3p, mmu-miR-1197-3p, mmu-miR-758-3p, mmu-miR-1224-5p, mmu-miR-136-5p, mmu-miR-329-3p, mmu-miR-26a-5p, mmu-miR-92a-3p
